Organism: Homo sapiens
Source: Harmonizome dataset GO Biological Process Annotations 2015
Set type: biological process

Genes (40):
- HEG1 (heart development protein with EGF like domains 1)
- MYH7 (myosin heavy chain 7)
- MED1 (mediator complex subunit 1)
- HEY1 (hes related family bHLH transcription factor with YRPW motif 1)
- TGFBR3 (transforming growth factor beta receptor 3)
- PKP2 (plakophilin 2)
- FOXC1 (forkhead box C1)
- TNNC1 (troponin C1, slow skeletal and cardiac type)
- COL11A1 (collagen type XI alpha 1 chain)
- MYBPC3 (myosin binding protein C3)
- BMP10 (bone morphogenetic protein 10)
- RBPJ (recombination signal binding protein for immunoglobulin kappa J region)
- TNNT2 (troponin T2, cardiac type)
- ISL1 (ISL LIM homeobox 1)
- NRG1 (neuregulin 1)
- PTCD2 (pentatricopeptide repeat domain 2)
- DLL4 (delta like canonical Notch ligand 4)
- FKBP1A (FKBP prolyl isomerase 1A)
- RYR2 (ryanodine receptor 2)
- MYL3 (myosin light chain 3)
- LY6E (lymphocyte antigen 6 family member E)
- NOTCH1 (notch receptor 1)
- MYH6 (myosin heavy chain 6)
- HAND1 (heart and neural crest derivatives expressed 1)
- MYL2 (myosin light chain 2)
- ZFPM2 (zinc finger protein, FOG family member 2)
- PROX1 (prospero homeobox 1)
- FGFR2 (fibroblast growth factor receptor 2)
- DSP (desmoplakin)
- CCM2L (CCM2 like scaffold protein)
- FOXC2 (forkhead box C2)
- POU4F1 (POU class 4 homeobox 1)
- SMAD7 (SMAD family member 7)
- TNNI3 (troponin I3, cardiac type)
- HEY2 (hes related family bHLH transcription factor with YRPW motif 2)
- FOXH1 (forkhead box H1)
- TPM1 (tropomyosin 1)
- NKX2-5 (NK2 homeobox 5)
- RXRA (retinoid X receptor alpha)
- TNNI1 (troponin I1, slow skeletal type)

Gene list: ventricular cardiac muscle tissue morphogenesis
The process in which the anatomical structures of cardiac ventricle muscle is generated and organized. (Gene Ontology, GO_0055010)
Link: http://amigo.geneontology.org/amigo/term/GO:0055010
